Organism: Homo sapiens
Source: Enrichr library PFOCR Pathways 2023
Set type: genes read from a pathway figure of a published paper
Resource: https://pfocr.wikipathways.org/

Genes (9):
IL33, IRAK2, MYD88, TLR2, TLR3, TLR4, TLR5, TLR9, TRAF6

Gene list: PMC3705591 F2
Study: PMC3705591
